ZFP69 (ZFP69 zinc finger protein)
Homo sapiens, ChEA3 tissue library, lung

Content: genes co-expressed with the factor in samples of this tissue

Co-expressed genes (300):
ZFP69B, RP11-809N8.6, RPL7AP12, RP11-447L10.1, RP11-183C12.1, RP11-561C5.7, RPL6P29, RP11-1029F8.1, RP11-218C23.1, GTF3AP6, TVP23BP2, AC098828.3, RP11-255B23.1, RP11-490D19.8, ZNF726, KRT18P47, ZNF184, NUP54, QRICH1, RP1-154J13.3, RP11-574M7.2, NDUFB10P1, RP11-328P23.3, SAA3P, RLF,
EXOC2, SDAD1, LRRC40, RBMXP1, ZNF625-ZNF20, SLBP, EXOSC10, PPP2R5D, TOP3B, SRPK1, MRPS18CP4, ACTR8, WAPL, CATSPER3, ZNF142, INTS4P2, TSPYL4, FOXJ3, ZZZ3, ZNF732, PREP, MBD1, ZNF730, MYBL1, ALG6,
FAM120B, TMEM201, SF3A3, XPO5, PRMT6, TAF5, PRDM10, DNMT1, DCAF1, ALKBH8, ZNF627, GPHRA, SP4, FAF1, DDX20, RNPS1P1, RP11-478C6.6, ZNF691, FBXL6, CBFB, NCAPD3, POLR2B, PPP2R5E, ALG1L7P, DCLRE1B,
TRAIP, ZW10, ZFR, MIIP, AC005522.6, PIK3R4, TAF9BP1, TRMT2A, TTI1, ATAD3B, ZNF420, APEH, STYK1, R3HCC1L, SMPD4, NBPF8, RNF220, DAXX, NEMP1, TMEM131L, FIP1L1, GLMN, AKIRIN1, SKIC2, CDC7,
GPHRB, ERI3, AARS2, E4F1, VPS45, DPH2, PUSL1, RPA2, NCBP1, PAXX, ZNHIT6, MCM3, PANK4, DUS3L, ESYT1, RNF4, KDM1A, TDP1, SERBP1, ZNF569, E2F7, KLRC4-KLRK1, ARMC6, NUP205, CH507-9B2.5,
FAM217B, KLHDC3, RP11-402J7.2, KLF12, CEP57, ZNF92, EIF3D, IPO13, RAD54L, SLC9A6, CIAO1, TADA1, AC074141.1, ZNF79, MSH2, HENMT1, SCAF4, DCAF15, IQCB1, KLRC4, KCTD5, ZBTB33, TOE1, TRAPPC10, RRP1B,
KIF2C, XRCC5, KRI1, EZH2, SLC16A1, ZXDA, ATAD3A, RFC1, MAP6D1, NUP188, MARS2, ATXN7L2, SARS1, EWSR1, MCTS2, LOC102724560, TTC13, DCAF16, DPH7, HECTD3, RP1-39G22.4, RPL5, TRERF1, RP11-486E2.1, DBF4,
TAF6L, PROSER1, VAC14, HROB, STK25, CMTR1, NUP153, ATP23, TCF19, REXO4, POLR3C, BRME1, RP11-177C12.4, SLC9B2, ZNF211, ZNF699, WDR46, RPAP1, ZNF107, FANCA, FZR1, ANKRD49, CDC45, LARS2, PWP2,
NUP88, RP11-182I10.1, ZNF398, ZBTB1, ZNF317, IPPK, AIP, SMG5, GLO1, MAD1L1, ARCN1, MEN1, ZNF300, ITGA4, CDC73, UBE4A, ZNF304, EDC4, NAA80, TRAPPC11, YBX2, RESF1, CD8B, BNIP3P24, ANKRD13C,
ATF7IP, ATPAF1, KIFC1, SNRNP40, USP1, AOAH, ZNF700, VPS26B, NOC2L, SAMTOR, NCAPH2, GGN, SAP130, C2orf42, AC093838.4, UBE3A, ZSCAN9, ZSWIM3, NCDN, FDPSP8, ZGPAT, RP11-667F9.1, EOMES, PTPDC1, MDC1,
SCMH1, HSF2, CDKN2A, CDC20, TRPC4AP, TRIM62, GUF1, SMARCC1, ATP5F1AP3, PAK2, ZBTB17, DPY19L2P4, GTF2H4, HNRNPLL, NFYA, CDK8, ZBTB24, CEP85, PPAN, MIOS, VARS1, SIGMAR1, SEC24B, KCNQ5, RFC5,
HNRNPC, ATAD2, TNFSF8, MAPK14, RRP1, RAVER1, EIF2B1, ZKSCAN4, TRIM37, TEX56P, DHX16, RAD18, ZNF354C, ZAP70, AP3M2, IGHMBP2, BUD13, CD8A, MAD2L2, PITHD1, S1PR4, TRAV21, NONO, ZNF849P, DUX4L50
